Gene set: TG(22:2(13Z,16Z)/20:5(5Z,8Z,11Z,14Z,17Z)/20:5(5Z,8Z,11Z,14Z,17Z))
Species: Homo sapiens
Database: Harmonizome dataset HMDB Metabolites of Enzymes
Link: http://www.hmdb.ca/metabolites/HMDB54607
Set type: metabolite
Association: protein-metabolite associations by manual literature curation
Measurement: association by literature curation

Genes (34):
MTTP, APOC3, MOGAT2, CPT2, LIPC, MGLL, APOA4, CES1, SLC27A1, PLB1, CPT1A, MOGAT3, LIPG, LIPE, APOE, LIPF, PNLIP, CPT1B, CD36, LIPA, DGAT2, LPL, MOGAT1, PNLIPRP1, PNPLA4,
PNPLA3, APOB, P4HB, CEL, CETP, APOA1, APOA5, PNLIPRP2, DGAT1
